Ileocolitis
Homo sapiens, Harmonizome dataset DISEASES Text-mining Gene-Disease Association Evidence Scores 2025

Set type: disease
Association: gene-disease associations from automated text-mining of biomedical literature
Measurement: association by text-mining

Genes (98):
- GPX2 (glutathione peroxidase 2)
- C15orf62 (chromosome 15 open reading frame 62)
- ORMDL3 (ORMDL sphingolipid biosynthesis regulator 3)
- NOD2 (nucleotide binding oligomerization domain containing 2)
- DNAJC17 (DnaJ heat shock protein family (Hsp40) member C17)
- NOX1 (NADPH oxidase 1)
- ERN2 (endoplasmic reticulum to nucleus signaling 2)
- TNF (tumor necrosis factor)
- DUOXA2 (dual oxidase maturation factor 2)
- ATG16L1 (autophagy related 16 like 1)
- XBP1 (X-box binding protein 1)
- CRP (C-reactive protein)
- DUOX2 (dual oxidase 2)
- FAM174C (family with sequence similarity 174 member C)
- ZFYVE19 (zinc finger FYVE-type containing 19)
- AGR2 (anterior gradient 2, protein disulphide isomerase family member)
- DUOXA1 (dual oxidase maturation factor 1)
- IL10 (interleukin 10)
- IRGM (immunity related GTPase M)
- DNAJC3 (DnaJ heat shock protein family (Hsp40) member C3)
- TMEM201 (transmembrane protein 201)
- KBTBD11 (kelch repeat and BTB domain containing 11)
- GPX4 (glutathione peroxidase 4)
- PLA2G4F (phospholipase A2 group IVF)
- ATF6 (activating transcription factor 6)
- MBTPS1 (membrane bound transcription factor peptidase, site 1)
- MUC19 (mucin 19, oligomeric (gene/pseudogene))
- CD4 (CD4 molecule)
- ZIK1 (zinc finger protein interacting with K protein 1)
- DUOX1 (dual oxidase 1)
- PUSL1 (pseudouridine synthase like 1)
- ALB (albumin)
- IL17A (interleukin 17A)
- SECISBP2 (SECIS binding protein 2)
- PLA2G4B (phospholipase A2 group IVB)
- GPX3 (glutathione peroxidase 3)
- IFNG (interferon gamma)
- SELENOP (selenoprotein P)
- DLG5 (discs large MAGUK scaffold protein 5)
- CREB3L3 (cAMP responsive element binding protein 3 like 3)
- IL1B (interleukin 1 beta)
- IL6 (interleukin 6)
- PLA2G4E (phospholipase A2 group IVE)
- IL23R (interleukin 23 receptor)
- SELENOF (selenoprotein F)
- HSPA5 (heat shock protein family A (Hsp70) member 5)
- CARD9 (caspase recruitment domain family member 9)
- GDPD1 (glycerophosphodiester phosphodiesterase domain containing 1)
- CASP3 (caspase 3)
- CXorf66 (chromosome X open reading frame 66)
- GDPD3 (glycerophosphodiester phosphodiesterase domain containing 3)
- PRDX4 (peroxiredoxin 4)
- TXNRD1 (thioredoxin reductase 1)
- ERN1 (endoplasmic reticulum to nucleus signaling 1)
- MUC2 (mucin 2, oligomeric mucus/gel-forming)
- GPX6 (glutathione peroxidase 6)
- GPX7 (glutathione peroxidase 7)
- CYBB (cytochrome b-245 beta chain)
- LRG1 (leucine rich alpha-2-glycoprotein 1)
- EEFSEC (eukaryotic elongation factor, selenocysteine-tRNA specific)
- SCNN1D (sodium channel epithelial 1 subunit delta)
- MADCAM1 (mucosal vascular addressin cell adhesion molecule 1)
- SLC26A3 (solute carrier family 26 member 3)
- SELENOK (selenoprotein K)
- SELENOM (selenoprotein M)
- GLRX3 (glutaredoxin 3)
- MBD3L1 (methyl-CpG binding domain protein 3 like 1)
- SLC30A4 (solute carrier family 30 member 4)
- TXN (thioredoxin)
- CFAP73 (cilia and flagella associated protein 73)
- SLC22A5 (solute carrier family 22 member 5)
- MYO9B (myosin IXB)
- ITGAX (integrin subunit alpha X)
- IL22 (interleukin 22)
- IL4 (interleukin 4)
- TLR4 (toll like receptor 4)
- RIPK2 (receptor interacting serine/threonine kinase 2)
- SEZ6L (seizure related 6 homolog like)
- STAT3 (signal transducer and activator of transcription 3)
- GLRX (glutaredoxin)
- SELENOS (selenoprotein S)
- FAM194C (family with sequence similarity 194 member C)
- SELENOO (selenoprotein O)
- ZNF341 (zinc finger protein 341)
- TMED2 (transmembrane p24 trafficking protein 2)
- NOXO1 (NADPH oxidase organizer 1)
- TXNRD2 (thioredoxin reductase 2)
- REG3G (regenerating family member 3 gamma)
- IL23A (interleukin 23 subunit alpha)
- CREB3L1 (cAMP responsive element binding protein 3 like 1)
- TRAIP (TRAF interacting protein)
- PRIMA1 (proline rich membrane anchor 1)
- ITGAE (integrin subunit alpha E)
- ADAMDEC1 (ADAM like decysin 1)
- HSP90B1 (heat shock protein 90 beta family member 1)
- LRRC57 (leucine rich repeat containing 57)
- HNRNPUL1 (heterogeneous nuclear ribonucleoprotein U like 1)
- LGR5 (leucine rich repeat containing G protein-coupled receptor 5)
